IRX6 (iroquois homeobox 6)
Homo sapiens, ChEA3 tissue library, all tissues

Content: genes co-expressed with the factor in samples of this tissue

Co-expressed genes (300):
DMRT2, HMGB1P39, TRARG1, PLIN1, SEMA3G, AQP7, LEP, STX4, CBY2, LIPE, CIDEC, GPD1, RP1-152L7.8, ADIPOQ, RPS26P52, CHRDL1, BTNL9, PLIN4, GPIHBP1, PRR30, KCNIP2, CCL14, CAPZA3, RP11-457D20.2, CCDC185,
TBX1, RP11-613H2.1, C14orf180, MRPS12, ACTL7B, GARIN5B, TSKS, CIDEA, RNF151, GARIN6, C20orf141, AC130709.1, LELP1, RP11-244K5.6, TRMT112P3, SRRM5, KIF2B, TMEM191B, RP11-1379J22.7, RP11-578F21.4, TBC1D28, RP11-104H15.12, GARIN3, HOMER2P1, RP11-798K23.3,
C10orf120, SPANXN5, GOLGA6L3P, DNAJB8, TMEM31, TMEM191A, SPACA4, RP11-100G15.12, FAM187B, CCDC54, OR2H1, GOLGA6L7, HOMER2P2, OR7E156P, RNF148, CFAP144P1, RNF133, PRM1, AOC3, SPATA3, CTB-134H23.2, SPATA31E1, SPATA31D1, CD300LG, PNPLA2,
SPATA31F1, TBATA, ODF1, ADAM6, TXNDC2, TEX44, ECM2, DUSP21, UBQLN3, PRM3, H1-7, CABS1, TNP1, TMEM191C, FP325317.1, RP11-404K5.2, TTLL8, CHCHD10, ADIRF, SPATA31C2, GOLGA8F, SPEM2, C10orf62, RP11-360D2.1, HTR3C,
PCOLCE2, GYG2, SLC6A10P, BOD1L2, TMCO5B, HMGB4, CCDC188, C20orf173, UBL4B, ELOA2, RP11-486O13.5, PPP1R2C, RP11-349N19.2, PRM2, SPPL2C, PCSK4, HLA-F, RP11-566K19.5, SPZ1, GOLGA6L22, CIMAP1D, AGPAT2, ITIH5, SMCP, GARIN1B,
DRICH1, IQCF4P, LPL, PITX3, STPG3, SORBS1, ZNF665, PRSS37, GTSF1L, TSSK6, ZBTB47, ACTRT2, MROH5, OXCT2, RP11-974F13.5, RTP5, TPPP2, HMX1, RPL27, AC000095.12, C3orf22, GTF2IP20, FAM209A, CTC-441N14.4, ST6GALNAC2,
RP11-727F15.14, ACSBG2, SPEM1, TCP11, SAA1, TSSK2, FABP4, C10orf90, GEMIN2, BPIFA3, TRIM42, GSN, PGK2, RP11-15B24.3, RP11-526D8.7, RP5-1052I5.2, ZMYND15, GOLGA6L2, ITGA7, ZDHHC19, GOLGA6L10, OXCT2P1, SPATA31A1, KRT33A, RP11-1023L17.2,
NPIPB4, ACTL7A, GARIN2, SPATA31A3, PSENEN, CNEP1R1, CTD-2643K12.1, TPD52L3, MYH7B, SPATA31D5P, ALLC, FSCB, OR11K1P, SPATA31F2P, COX7A1, MTCYBP7, LMNTD2, PRNT, RP11-114H24.2, FAM238B, SPANXN1, GOLGA6D, EGFL6, PLAAT5, TMPRSS4,
NPR1, OR7E101P, RP11-384K6.6, DGAT2, RP11-266L9.3, NPIPB7, PMS1, RP11-98J23.1, SOFU1, WDR12, HSPB6, NPIPB6, ADH1B, PHF7, SMKR1, SPATA31D3, RP11-823P9.3, BOK, EVX2, SEPTIN4, CFD, GPAM, PLAC9, H1-9P, HSPA12B,
TMCO2, DEFB132, MYL2, AKAP1, TBC1D26, DCXR, TRIM17, NSUN4, FABP5P11, TESK1, DPT, RNASEH1P2, G0S2, TNS1, ETNK2, MEOX1, OR7E104P, GOLGA6L5P, FNDC8, TEX55, ACACB, RP11-566K19.9, C21orf140, TEKT5, SPMAP1,
LRRC61, LRRC37A6P, FAM209B, GARIN4, ERICH2, ACKR5, RBP7, SMO, PALMD, CCHCR1, MRGPRX3, SPATA31C1, RP11-632K20.6, RP11-5P18.10, FHL1, CLPB, VCY, VCY1B, CALR3, PSMD12P1, THRSP, RP11-402G3.5, RETSAT, GPX4, ADRA2A,
SORBS3, GOLGA6L6, MS4A14, ZNF513, SCNN1D, FZD4, VN1R2, CRISP2, UBQLNL, CD81, SPMAP2, ASPDH, DNAAF3, SUMO1P1, U51561.1, RP11-848G14.5, RP11-91K8.4, UBE2U, CYCSP35, MEX3B, NEFHP1, CEBPA, NT5DC4, SBK2, C22orf46P
